GCN20
Saccharomyces cerevisiae, YeastEnrichr library PPI Hubs BioGRID 2018

Set type: interaction partners of the named gene

Genes (57):
- LAM4 (Lam4p)
- RAD51 (recombinase RAD51)
- NFI1 (SUMO ligase NFI1)
- UBP3 (mRNA-binding ubiquitin-specific protease UBP3)
- GCN2 (serine/threonine-protein kinase GCN2)
- YHB1 (flavohemoglobin)
- SBP1 (Sbp1p)
- EFM1 (protein-lysine N-methyltransferase)
- HHT1 (histone H3)
- DHH1 (DExD/H-box ATP-dependent RNA helicase DHH1)
- CSE4 (centromeric DNA-binding histone H3-like protein CSE4)
- RVB1 (RuvB family ATP-dependent DNA helicase pontin)
- DED81 (asparagine--tRNA ligase DED81)
- HHF1 (histone H4)
- GCN1 (Gcn1p)
- HHT2 (histone H3)
- KSP1 (putative serine/threonine protein kinase KSP1)
- RPT5 (proteasome regulatory particle base subunit RPT5)
- SHM2 (glycine hydroxymethyltransferase SHM2)
- SEC7 (Arf family guanine nucleotide exchange factor SEC7)
- UBP10 (ubiquitin-specific protease UBP10)
- MCK1 (serine/threonine/tyrosine protein kinase MCK1)
- HSP104 (chaperone ATPase HSP104)
- YGR130C (uncharacterized protein)
- BDF1 (chromatin-binding protein BDF1)
- RVB2 (RuvB family ATP-dependent DNA helicase reptin)
- SLC1 (1-acylglycerol-3-phosphate O-acyltransferase SLC1)
- DIA4 (putative serine--tRNA ligase DIA4)
- RPL39 (60S ribosomal protein eL39 RPL39)
- RAD3 (TFIIH/NER complex ATP-dependent 5'-3' DNA helicase subunit RAD3)
- COY1 (CCAAT displacement transcription factor COY1)
- BFR1 (Bfr1p)
- YKE2 (tubulin-binding prefolding complex subunit YKE2)
- MAE1 (malate dehydrogenase (oxaloacetate-decarboxylating))
- RPB2 (DNA-directed RNA polymerase II core subunit RPB2)
- CDC3 (septin CDC3)
- HHF2 (histone H4)
- VAB2 (Vab2p)
- ARR1 (Arr1p)
- CMR1 (Cmr1p)
- SST2 (GTPase-activating protein SST2)
- RPN10 (proteasome regulatory particle base subunit RPN10)
- GCN5 (histone acetyltransferase GCN5)
- ESP1 (separase)
- RPB3 (DNA-directed RNA polymerase II core subunit RPB3)
- BRE5 (Bre5p)
- SEC2 (guanine nucleotide exchange factor SEC2)
- TYE7 (Tye7p)
- CTF19 (Ctf19p)
- VPS13 (membrane morphogenesis protein VPS13)
- MAD1 (coiled-coil domain-containing protein MAD1)
- TSC11 (TORC2 complex subunit TSC11)
- TUB3 (alpha-tubulin TUB3)
- UBC
- PSA1 (mannose-1-phosphate guanylyltransferase)
- RPN11 (proteasome regulatory particle lid subunit RPN11)
- SAP155 (Sap155p)
